Organism: Homo sapiens
Source: miEAA, miRPathDB GO Molecular function mature

microRNAs (1):
hsa-miR-146a-5p

microRNA set: signaling pattern recognition receptor activity
